Organism: Homo sapiens
Source: DisGeNET, all sources
Class: Sign or Symptom

Score 0.3 or more (1):
MGME1

Score below 0.1, mostly text-mined (5):
- CPOX (coproporphyrinogen oxidase)
- GLB1 (galactosidase beta 1)
- EBP (EBP cholestenol delta-isomerase)
- TBX22 (T-box transcription factor 22)
- COPD (Pulmonary disease, chronic obstructive, severe early-onset)

Disease: Emaciation
UMLS: C0013911
